3-oxo-5-alpha-steroid 4-dehydrogenase activity
Danio rerio, Gene Ontology annotations

Catalysis of the reaction: a 3-oxo-5-alpha-steroid + acceptor = a 3-oxo-delta(4)-steroid + reduced acceptor.

Identifier: GO:0003865
Parent terms: is a steroid dehydrogenase activity, acting on the CH-CH group of donors
Child terms with annotated genes: 3-oxo-5-alpha-steroid 4-dehydrogenase (NADP+) activity (2)
Aspect: molecular function
Evidence codes: IEA electronic annotation

Genes annotated directly (1):
- srd5a2b (steroid-5-alpha-reductase, alpha polypeptide 2b): enables, IEA

Further genes annotated to more specific terms (1):
srd5a3
